# TRPS1 (transcriptional repressor GATA binding 1)

Organism: Homo sapiens
Source: ChEA3, ARCHS4 co-expression library
Content: the 300 genes whose expression follows the factor's most closely across public RNA-seq samples

Co-expressed genes (300):
PRLR, SERPINA6, GRHL2, PGR, ABCC11, MGP, ESR1, SEMA3C, LURAP1L, MED13L, VN1R53P, CYP4Z2P, ANKRD30A, FOXA1, GATA3, NF1, KRT19, ELF5, XBP1, AZGP1, ATP8A2P1, TBC1D9, CREB3L4, CNOT12, VAV3,
KCTD3, ERBB3, MPP7, NECTIN4, IQANK1, CA12, TFAP2C, STC2, EFHD1, SPDEF, TNRC18P1, CDH1, CLEC3A, TTC39A, TMEM184A, SYCP2, BNIPL, ST14, IRX5, EPPK1, DLG5, EMP2, ESRP2, ABCA12, KCNK2,
PLCG2, ZNF217, MLPH, HID1, TTC6, WWC3, ARHGAP35, SLC39A6, RAB3D, SLC9A2, ALDH3B2, CANT1, PIP, ESRP1, CELSR1, CLTC, TMEM161BP1, AHNAK, BLTP2, ZNF552, RERG, MYO5C, THSD4, SPINT1, GSE1,
GFRA1, NOTCH2, PLEKHA5, EPN3, PAK2, TMPRSS13, CRABP2, ANKRD30BL, SACK1H, ARFGEF1, FKBP4, GALNT6, INHBB, IL6ST, GREB1, CYP4Z1, SCGB2A2, SCUBE2, VPS13D, ATL3, LRBA, CYB561, TMEM132A, TDRD5, MUC1,
PXMP4, JUP, SEC16A, ARHGEF12, MED13, RAB25, CPAMD8, NCOA3, KIAA1217, IRX3, NOTCH2NLA, EHF, WWP1, UBR5, TSPAN13, ARFGEF2, TNRC18, CCDC6, CTTN, MXRA5, NRSN1, PTGER3, PREX1, GOLGB1, GPR107,
ADCY6, SMIM14, SERTAD4, SPTLC2, DEGS2, KMT2C, MYOF, PARD6B, DHTKD1, HOXC11, DLG1, HOXC10, DDR1, EVPL, AFF3, HUWE1, IRS1, CDK12, LPP, RHPN1, ERLIN2, DSP, RPL23, EEIG2, HOXC13,
SSH3, IGSF3, LAMB2, USP32, WDFY3, ARHGAP32, PROM2, MTCL2, ZBTB42, RNF169, CTNND1, GSTM3, SMARCD2, EIF4G1, SMG1, PANK3, DOCK1, PIEZO1, ZMYND11, PBX1, CST9, ZC3H11A, CPT1A, PER2, CDC42BPG,
VPS13B, ASH1L, SAMD12, WDR26, TOB1, NUMA1, XYLT2, ADAM15, KAZALD1, RREB1, TP53I3, TJP3, TASOR2, PURB, BRWD1, CYP2T1P, SP1, TAOK1, CUEDC1, SFT2D2, HIPK3, STARD10, ADAMTS15, PKNOX2, RPS6KB1,
PATJ, FLNB, CYP4F23P, PTPRK, MACF1, ITPRIPL2, TFAP2A, TRIM37, MYORG, ERMP1, CERS2, RAD23B, GASK1B, COL14A1, LRATD2, PCYT1A, BIRC6, ATOSA, ARRDC1, HLA-V, TMEM139, KRT8, HR, AGR2, GOLGA3,
MSL1, RABGAP1, CACNG4, MON2, ENSA, SMG1P1, SMCR8, ASPN, KDM2A, SLC12A2, NHSL3, MFN1, RBBP8NL, SETD7, MIEN1, TM9SF3, AKT1, RGL2, RNF144B, KDM4B, ANKRD50, PTK2, SLC39A11, PLLP, ACOX1,
ZNF10, PTPN14, CLMN, FAM120A, WNK1, SFXN2, KIF13A, ZNF736, MAP3K1, SEL1L, DNAJC13, KIAA1671, NUFIP2, SNED1, TPD52L1, RAD21, UHMK1, LRRC31, IQGAP1, AZGP1P1, SACK1B, CACNA1H, PLEKHF2, CASC3, CLDN3,
ABCA3, PTPRF, SLITRK6, WWC1, CASZ1, VTCN1, ZBTB37, PLXNB2, DAG1, AGR3, ATAD2, SASH1, INPP4B, NAT1, TNXB, SULT1E1, HECTD1, PCDHB8, TRPM7, TANC2, UTRN, JPT2, GNB4, ZNF664, OBP2B
